Kluyveromyces marxianus DMKU3-1042: curated Gene Ontology annotations
Source: UniProt-GOA
Evidence codes: EXP inferred from experiment; IPI physical interaction; ISS sequence or structural similarity

Golgi membrane (cellular component, GO:0000139)
- ATG9 (Autophagy-related protein 9): located in, ISS

cytoplasm (cellular component, GO:0005737)
- ATG3 (Autophagy-related protein 3): located in, ISS
- ATG4 (Cysteine protease ATG4): located in, ISS
- ATG17 (Autophagy-related protein 17): located in, ISS
- ATG13 (Autophagy-related protein 13): located in, ISS
- ATG1 (Serine/threonine-protein kinase ATG1): located in, ISS
- ATG7 (Ubiquitin-like modifier-activating enzyme ATG7): located in, ISS

cytoplasmic vesicle membrane (cellular component, GO:0030659)
- ATG9: located in, ISS

endoplasmic reticulum membrane (cellular component, GO:0005789)
- ATG9: located in, ISS
- ATG2 (Autophagy-related protein 2): located in, ISS

endosome membrane (cellular component, GO:0010008)
- VPS30 (Vacuolar protein sorting-associated protein 30): located in, ISS
- ATG18 (Autophagy-related protein 18): located in, ISS

mitochondrion (cellular component, GO:0005739)
- EAT1 (Ethanol acetyltransferase 1): located in, ISS

nucleus (cellular component, GO:0005634)
- ATG4: located in, ISS

phagophore assembly site (cellular component, GO:0000407)
- ATG31 (Autophagy-related protein 31): located in, ISS
- ATG4: located in, ISS
- ATG13: located in, ISS
- ATG29 (Autophagy-related protein 29): located in, ISS
- ATG7: located in, ISS

phagophore assembly site membrane (cellular component, GO:0034045)
- ATG5 (Autophagy-related protein 5): located in, ISS
- ATG9: located in, ISS
- ATG17: located in, ISS
- ATG14 (Autophagy-related protein 14): located in, ISS
- ATG2: located in, ISS
- ATG16 (Autophagy-related protein 16): located in, ISS
- ATG10 (Ubiquitin-like-conjugating enzyme ATG10): located in, ISS
- ATG1: located in, ISS
- VPS30: located in, ISS
- ATG11 (Autophagy-related protein 11): located in, ISS
- ATG12 (Ubiquitin-like protein ATG12): located in, ISS
- ATG18: located in, ISS

vacuolar membrane (cellular component, GO:0005774)
- ATG8 (Autophagy-related protein 8): located in, EXP PMID:26442587
- ATG14: located in, ISS
- VPS30: located in, ISS
- ATG11: located in, ISS
- ATG18: located in, ISS

acetyl-CoA hydrolase activity (molecular function, GO:0003986)
- EAT1: enables, ISS

protein binding (molecular function, GO:0005515)
- ATG13: enables, IPI with UniProtKB:W0T9X4 PMID:24793651
- ATG1: enables, IPI with UniProtKB:W0TA43 PMID:24793651

protein serine kinase activity (molecular function, GO:0106310)
- ATG1: enables, ISS
